isotype switching to IgA isotypes
Rattus norvegicus, Gene Ontology annotations

The switching of activated B cells from IgM biosynthesis to biosynthesis of an IgA isotype, accomplished through a recombination process involving an intrachromosomal deletion between switch regions that reside 5' of the IgM and one of the IgA constant region gene segments in the immunoglobulin heavy chain locus.

Identifier: GO:0048290
Synonyms: class switching to IgA isotypes; isotype switch recombination to IgA isotypes
Parent terms: is a isotype switching
Aspect: biological process
Evidence codes: IEA electronic annotation; ISO sequence orthology

Genes annotated directly (1):
- Ccr6 (C-C motif chemokine receptor 6): involved in, IEA; ISO
